# H3K27me3 thymus mm9

Organism: Mus musculus
Source: Enrichr library ENCODE Histone Modifications 2015
Set type: genes marked by a histone modification in a cell type, from ChIP-seq
Resource: http://genome.ucsc.edu/ENCODE/downloads.html

Genes (2000):
1500012K07Rik, 1600014C23Rik, 1600029O15Rik, 1700039E22Rik, 1700045I19RIK, 1700092C10Rik, 1700125G02Rik, 2210408F21Rik, 2310034G01Rik, 2610016A17Rik, 2610035D17Rik, 2610035F20Rik, 2810025M15Rik, 2810459M11Rik, 3110082J24Rik, 4833428L15Rik, 4930444P10Rik, 4930488L21Rik, 4930556M19Rik, 4931419H13Rik, 4932441J04Rik, 4933431E20Rik, 5730409E04Rik, 5730420D15Rik, 5730488B01Rik,
5930403L14Rik, 6430548M08Rik, 6530402F18Rik, 9030612E09Rik, 9530051G07Rik, 9530059O14Rik, A230070E04Rik, A330032B11Rik, A330041J22Rik, A4galt, A730020E08Rik, A730056A06Rik, A930001C03Rik, A930004D18Rik, A930011G23Rik, A930012L18Rik, A930018P22Rik, Aatk, Abcb10, Abcc3, Abcg4, Abhd3, Abhd5, Acaa1b, Acan,
Acbd4, Ace, Ache, Ccr10, Acp7, Acsl6, Acvr1, Acvr2a, Acvrl1, Adam11, Adam19, Adam22, Adamts15, Adamts2, Adamts7, Adamts8, Adamtsl4, Adamtsl5, Adap2, Adcy1, Adgra2, Adgrg6, Adgrv1, Adm, Adra1b,
Adra1d, Adra2a, Adra2b, Adrb1, Aebp1, Afap1l2, Afdn, Aff2, Ago4, Agtr1a, Ahnak, AI115009, AI118078, AI314831, AI661453, AI848285, AI854517, Aif1l, AK129341, Ak5, Akain1, Akap5, Alcam, Aldh1a2, Aldh1a3,
Aldh1l2, Aldh5a1, Alk, Alkal1, Alkal2, Mak, Alx1, Alx3, Alx4, Amer2, Amn, Amotl1, Amph, Ank, Ank1, Ankrd33b, Ankrd34a, Ankrd34b, Ankrd53, Ankrd63, Anks6, Antxr1, Anxa3, Ap3b2, Apba1,
Hap1, Apol7d, App, Aqp5, Ar, Areg, Arhgap20, Arhgap29, Arhgap8, Arhgef12, Arhgef17, Arhgef25, Arhgef26, Arhgef28, Arhgef37, Arid3c, Arnt2, Arpin, Artn, Arvcf, Arx, Asap1, Asb4, Ascl2, Ascl5,
Asic1, Bnc1, Asic4, Asns, Asph, Astn2, Atf6, Atf7ip2, Atg4c, Atoh7, Atoh8, Atp1a3, Atp2c2, Atp6v1c2, Atp8b1, AU022754, AU023871, Avpr1a, B230323A14Rik, B3gat2, B3gnt7, B430212C06Rik, B4galnt2, B4galnt3, B4galnt4,
B4galt5, Bace2, Bag3, Baiap2l1, Barhl1, Barhl2, Barx1, Barx2, Batf3, BC005764, BC021891, BC022687, BC030476, BC061194, BC068157, BC089491, Bcan, Bcar1, Bcar3, Bcl11a, Bcl3, Bcl6b, Bdkrb2, Bean1, Bend4,
Bend6, Bend7, Bhlhe23, Bhlhe41, Bicdl2, Bin1, Bltp3a, Bmi1, Bmp1, Bmp2, Bmp8b, Bmper, Bmpr1a, Bmpr2, Bok, Brsk2, C130021I20Rik, C130026L21Rik, C130074G19Rik, C1ql4, C1qtnf4, C1s2, C2cd4b, C2cd4c, C77370,
Ca11, Ca14, Ca2, Ca4, Ca7, Cables1, Cabp7, Cacna1a, Hpca, Cacna1b, Cacna1g, Cacna1h, Cacna1i, Cacna2d2, Cacnb4, Cacng4, Cadm1, Cadm4, Cadps2, Calca, Caly, Camk2b, Camk2n1, Camk2n2, Camsap3, Carmil1,
Carmil3, Cartpt, Caskin1, Casz1, Catsperz, Cavin1, Cbln1, Cbln1os, Cbln2, Cbr3, Cbs, Ccdc106, Ccdc177, Ccdc182, Ccdc40, Ccdc92b, Ccn1, Ccn2, Ccna1, Ccnd1, Ccnd2, Ccrl2, Ccser1, Cd109, Cd248,
Cd300a, Cd40, Cd63, Cd70, Cd83, Cda, Cdc14b, Cdc42bpa, Cdc42bpb, Cdc42ep1, Cdh1, Cdh22, Cdh3, Cdh4, Cdh6, Cdk18, Cdk5r2, Cdkn1c, Cdkn2a, Cdo1, Cdr2l, Cds1, Cdx1, Cdx2, Cebpd,
Celf3, Celsr1, Celsr3, Cemip, Cenpv, Cep112, Cerox1, Cfap100, Cfap206, Cgas, Cgnl1, Cgref1, Chac1, Chat, Chd5, Chd7, Chl1, Chn1, Chn2, Chrd, Chrdl2, Chrm3, Chrm4, Chrna4, Chrna5,
Chst1, Chst2, Chst3, Chsy3, Cidea, Cilp2, Cited1, Ckap4, Ckb, Ckmt1, Clcf1, Cldn11, Cldn23, Cldn3, Cldn5, Cldn6, Cldn7, Clec2l, Clgn, Clmn, Clstn1, Cmklr1, Cnih3, Cnr1, Cntn1,
Cntnap1, Coch, Col12a1, Col13a1, Col14a1, Col15a1, Col26a1, Col2a1, Col4a1, Col4a2, Col5a1, Col8a2, Col9a2, Colgalt2, Comp, Coprs, Copz2, Corin, Coro2a, Coro6, Coxfa4l3, Cpe, Cped1, Cplx1, Cpne5,
Cpne7, Cpne9, Cpxm1, Cpxm2, Crabp1, Crabp2, Cracdl, Creb3l1, Creb5, Creg2, Crlf1, Crtac1, Csf1, Csrp2, Csrp3, Ctbp2, Cthrc1, Ctsf, Cttnbp2nl, Cux2, Cx3cl1, Cxcl12, Cxcl14, Cxcl16, Cybrd1,
Cyfip1, Cygb, Cyp1b1, Cyp24a1, Cyp26a1, Cyp27a1, Cyp27b1, Cyp2s1, Cys1, Cystm1, D030025P21Rik, D430019H16Rik, D430041D05Rik, D930007P13Rik, D930020B18Rik, Daam2, Dact1, Dbn1, Dbndd2, Dbx1, Dbx2, Dcdc2a, Dchs1, Ddah1, Ddr1,
Ddx25, Ddx43, Dennd2a, Dennd5b, Depdc7, Depp1, Des, Dgkh, Dgki, Dhh, Dipk1c, Disc1, Disp3, Dixdc1, Dkk3, Dlg5, Dlgap2, Dlgap3, Dlk1, Dlk2, Dll4, Dlx1, Dlx2, Dlx3, Dlx4,
Dlx4os, Dlx6, Dlx6os2, Dmbx1, Dmrt1, Dmrt2, Dmrt3, Dmrta1, Dmrta2, Dnaaf3, Dnah11, Dnaja4, Dnajc22, Dnajc6, Dnm1, Doc2a, Doc2b, Dock3, Dock7, Dok6, Dok7, Dpf3, Dpysl4, Dpysl5, Draxin,
Drc1, Drd4, Drd5, Drgx, Dscaml1, Dse, Dsg2, Dsp, Dstn, Duox2, Duoxa1, Duoxa2, Dusp14, Dusp15, Dusp26, Dusp3, Dusp8, Dusp9, Dysf, E030013I19Rik, E530011L22Rik, Ebf1, Ebf2, Ebf4, Eci3,
Edil3, Edn1, Eef1a2, Efcc1, Efemp2, Efhd1, Efna1, Efna2, Efna3, Efna5, Efnb3, Efr3b, Efs, Egfr, Egr3, Egr4, Elapor1, Elapor2, Elavl3, Elfn1, Elfn2, Ell2, Elmod1, Elovl2, Elovl3,
Elovl4, Elovl7, Emilin2, Emilin3, Eml6, Emp2, Emx1, Emx2, Emx2os, En1, En2, Enah, Enox1, Entpd2, Entrep1, Entrep2, Eomes, Epas1, Hlf, Epb41l1, Epb41l4a, Epb41l4b, Epdr1, Epha10, Epha2, Epha8,
Ephb3, Ephx4, Epm2a, Epn2, Epn3, Eps8, Epo, Eras, Erbb2, Erbb3, Erc2, Erich2, Espn, Esr2, Esrp1, Esrp2, Esrrg, Etnk2, Etv2, Eva1c, Evc2, Evx1, Evx1os, Evx2, Extl1,
Eya1, Eya2, F11r, F2rl1, F3, Fa2h, Fabp3, Fam114a1, Fam124a, Fam131b, Fam135a, Fam163a, Fam171a1, Fam171a2, Fam171b, Fam20a, Fam246a, Fam43b, Fam89a, Farp1, Fat4, Faxc, Fbln5, Fbln7, Fbn1,
Fbxl16, Fbxo16, Fbxo41, Fbxw8, Fendrr, Fermt2, Fev, Fezf2, Fgf11, Fgf15, Fgf17, Fgf18, Fgf2, Fgf3, Fgf4, Fgf8, Fgf9, Fgfr1, Fgfr4, Fhdc1, Fhod3, Fibcd1, Fign, Fignl2, Fjx1,
Fkbp10, Fkbp11, Fkbp14, Fkbp1b, Fkbp9, Flt1, Flt3, Fmn2, Fmnl2, Fn1, Fnbp1l, Fndc3b, Fndc4, Fndc5, Fnip2, Fosl2, Foxa1, Foxa2, Foxb1, Foxb2, Foxc1, Foxc2, Foxd1, Foxd2, Foxd2os,
Foxd3, Foxe1, Foxe3, Foxf2, Foxg1, Foxi3, Foxj1, Foxl1, Foxl2, Foxl2os, Foxo6, Foxp2, Foxq1, Fras1, Frmd5, Frrs1l, Frzb, Fscn1, Fst, Fstl1, Fstl4, Fxyd6, Fxyd7, Fzd3, Fzd4,
Fzd6, Fzd9, G6B, Gab1, Gab2, Gabbr2, Gad1, Gad1os, Gad2, Azin2, Gal3st1, Galnt14, Galnt16, Galr3, Garem1, Garem2, Gas1, Gas2l1, Gas6, Gask1b, Gata3os, Gata3un, Gata4, Gata5os, Gata6,
Gatm, Gbx1, Gcat, Gcgr, Gchfr, Gcnt4, Gdap1l1, Rgs16, Gdf6, Gdf7, Gdnf, Gdpd5, Gem, Gfra2, Gfra3, Ggn, Gipc2, Gipc3, Gjc1, Gkap1, Gldc, Gli1, Gli3, Glis1, Glis3,
Glp1r, Glrb, Glt1d1, Gm10549, Gm10649, Gm11762, Gm11837, Gm12830, Gm13889, Gm14169, Gm14204, Gm14207, Gm14858, Gm15417, Gm16551, Gm16596, Gm17762, Gm21276, Gm266, Gm4349, Gm5089, Gm53, Gm6277, Gm9767, Gm9899,
Gnai1, Gnal, Gnao1, Gng4, Gp1bb, Gp5, Gpat3, Gpc4, Gpr12, Gpr135, Gpr153, Gpr156, Gpr176, Gpr27, Gpr62, Gprc5b, Gprc5c, Gprin1, Gprin2, Gramd2b, Greb1, Greb1l, Grhl2, Grid1, Grid2ip,
Grik4, Grin1os, Grin3b, Grip1, Grip2, Grm2, Grm8, Grtp1, Gsc, Gsc2, Gsg1l, Gstt3, Gsx1, Gsx2, Gucy1a2, Gucy2e, H1f10, H2-Q1, H2-T13, Hand1, Hand2, Hapstr2, Hbegf, Hcn1, Hcn2,
Hcrtr1, Hecw1, Hecw2, Hes1, Hes2, Hey1, Hhex, Hhipl1, Hic1, Hivep3, Hmga2, Hmx1, Hmx2, Hmx3, Hnf1b, Hoatz, Homer1, Cpd, Hotair, Hoxa1, Hoxa10, Hoxa11, Hoxa11os, Hoxa13, Hoxa3,
Hoxa4, Hoxa7, Hoxa9, Hoxb1, Hoxb13, Hoxb2, Hoxb4, Hoxb5, Hoxb7, Hoxb8, Hoxb9, Hoxc10, Hoxc11, Hoxc12, Hoxc13, Hoxc4, Hoxc5, Hoxc9, Hoxd1, Hoxd10, Hoxd11, Hoxd12, Hoxd13, Hoxd3, Hoxd3os1,
Hoxd8, Hoxd9, Hpcal4, Hpdl, Hrh1, Hrh3, Hrk, Hs3st3b1, Hs3st4, Hs3st5, Hs3st6, Hs6st3, Hsd11b2, Hsf4, Hspa12a, Hspb1, Htr2a, Htr5b, Htr6, Htr7, Htra1, Htra4, Hunk, Ica1, Ica1l,
Icam5, Icosl, Id1, Ier3, Ier5l, Ifnlr1, Igdcc3, Igdcc4, Igf1, Igf1r, Igf2, Igf2bp1, Igf2bp2, Igf2bp3, Igf2os, Igfbp2, Igfbp4, Igfbp7, Igfbpl1, Igsf11, Igsf21, Il11, Il17d, Il17rd, Ildr2,
Ina, Inha, Inhbb, Insm1, Insm2, Insrr, Insyn1, Insyn2a, Irak3, Irf5, Irs1, Irx3, Irx5, Isl2, Ism1, Itga1, Itga11, Itga3, Itga7, Itga8, Itga9, Itgb5, Jag1, Jag2, Jakmip3,
Jam2, Jam3, Jazf1, Jcad, Jhy, Jmjd1c, Jph1, Kank1, Kank4, Kbtbd13, Kcna1, Kcna2, Kcna6, Kcna7, Kcnb1, Kcnc2, Kcnc3, Kcnc4, Kcnd2, Kcnd3, Kcnf1, Kcnh1, Kcnh3, Kcnh5, Kcnh8,
Kcnj10, Kcnj4, Kcnj5, Kcnj8, Kcnk12, Kcnk13, Kcnk15, Kcnk3, Kcnk4, Kcnk6, Kcnq1, Kcnq4, Kcns1, Kcp, Kctd15, Kctd16, Kctd19, Kdelr3, Kdf1, Kdr, Khdrbs3, Kif1a, Kif26a, Kif26b, Kif5c,
Kirrel1, Kirrel2, Klc2, Klf5, Klhdc8a, Klhl29, Klhl40, Mafa, Klrg2, Kremen2, Krt222, L1td1, Lad1, Lamc2, Large1, Larp6, Lbhd2, Lbx1, Lbx2, Lemd1, Lepr, Lfng, Lgals3, Lgi3, Lgr4,
Lgr5, Lgr6, LHFP, Lhfpl2, Lhfpl4, Lhx1, Lhx1os, Lhx2, Lhx3, Lhx4, Lhx5, Lhx6, Lhx9, Lims2, Lin28a, Lin7b, Lipg, Tbx1, Lmo7, Lmx1a, Lmx1b, LOC100504608, Lox, Loxl1, Lpar3,
Lrfn3, Lrg1, Lrig3, Lrp2, Lrp3, Lrp4, Lrrc10b, Lrrc15, Lrrc3, Lrrc34, Lrrc36, Lrrc3b, Lrrc4, Lrrc73, Lrrc75b, Lrrfip1, Lrrk1, Lrrn2, Lsr, Ltb4r2, Ltbp1, Ltbp2, Ltbp4, Ltk, Lvrn,
Ly6g6c, Lyn, Lypd6, Lypd6b, Lysmd2, Mab21l1, Macroh2a2, Maf, Mageh1, Magi1, Mal, Mall, Map1b, Map3k9, Gckr, Map6d1, Map7, Map7d2, Mapk11, Mapk12, Mapk13, Mapk8ip1, Mapk8ip2, Ebf3, Mapt,
Marchf10, Marchf8, Mark1, Marveld3, Mast1, Mast4, Matn3, Matn4, Mb21d2, Mcam, Mcc, Mchr1, Mcidas, Mctp1, Mdfi, Mdga1, Mecom, Med12l, Megf10, Megf11, Mei1, Meiob, Meioc, Meis1, Meis2,
Meox2, Mertk, Mesp1, Metrnl, Mettl24, Mfap3l, Mgat3, Mgat5b, Miat, Mir100hg, Mir10a, Mir1199, Mir124-2hg, Mir124a-1, Mir124a-1hg, Mir124a-2, Mir124a-3, Mir125b-1, Mir129-2, Mir152, Mir1895, Mir1897, Mir1900, Mir1901, MIR193,
Mir196a-1, Mir196a-2, Mir196b, Mir203, Mir212, Mir3078, Mir3081, Mir3083, Mir3093, Mir34c, Mir375, Mir574, Mir615, Mir688, Mir9-1, Mir9-2hg, Mir9-3, Mira, Mixl1, Mkx, Mlxipl, Mmd2, Mmp14, Mmp15, Mmp23,
Mmp24, Mmp25, Mmp28, Mmp9, Mn1, Mnx1, Mogat2, Morn4, Mospd4, Moxd1, Mpp2, Mpped2, Mpzl1, Mras, Mreg, Mroh5, Msi1, Msrb3, Msx1, Msx2, Msx3, Mt1, Mt2, Mtag2, Mtcl1,
Mtcl3, Mtmr10, Mtus1, Mxra7, Mycl, Myo1e, Myo1d, Myo5b, Myrf, Myrip, N28178, Nacad, Nacc2, Nags, Nalf1, Nat8l, Nav1, Nav2, Nbea, Ncam2, Nccrp1, Ncmap, Ncs1, Ndnf, Nebl,
Nectin1, Nefl, Nell1, Nell2, Neo1, Nes, Neurl1a, Neurod2, Neurog1, Neurog2, Nexn, Nfatc1, Nfatc4, Nfe2l3, Nfic, Nherf2, Nhlh2, Nhsl2, Nhsl3, Niban2, Nid2, Ninl, Nipa1, Nipal4, Nkain1,
Nkain4, Nkapl, Nkx1-2, Nkx2-1, Nkx2-2, Nkx2-2os, Nkx2-3, Nkx2-4, Nkx2-6, Nkx2-9, Nkx3-1, Nkx3-2, Nkx6-1, Nkx6-2, Nmbr, Nme5, Nnat, Nodal, Nog, Nos1ap, Notum, Nova1, Nova2, Npas1, Npas2,
Npas3, Npas4, Npdc1, Npffr1, Nphs1os, Nppc, Npr1, Npr2, Npr3, Nptx1, Nptxr, Npw, Npy, Nr1h3, Nr2e1, Nr2f1, Nr2f1os, Nr2f2, Nr4a3, Nrbp2, Nrcam, Nrep, Nrg3, Nrip3, Nrn1,
Nsg1, Nsun7, Nt5c1a, Nt5c2, Nt5e, Ntf5, Ntn3, Ntn4, Ntng1, Ntrk1, Ntrk3, Nuak1, Nxph1, Nxph3, Nxph4, Obscn, Obsl1, Ocln, Olfm2, Olfml2b, Olig1, Olig2, Olig3, Onecut3, Oprd1,
Or10c1, Or2a52, Or2b11, Or2i1, Osbpl6, Osmr, Osr1, Osr2, Otop1, Otop3, Otp, Otx1, Otx2os1, Ovol1, Ovol2, Oxt, Oxtr, P2rx5, P2rx6, P2ry2, P3h2, P3h4, P4ha2, P4ha3, Pacsin3,
Pakap, Pald1, Pantr1, Panx2, Papln, Papss2, Paqr4, Paqr9, Pard3, Pard6b, Parva, Parvb, Pawr, Pax1, Pax2, Pax3, Pax5, Pax6, Pax6os1, Pax7, Pax8, Pax9, Pbx3, Pcdh1, Pcdh11x,
Pcdh17, Pcdh7, Pcdha2, Pcdhac2, Pcdhga10, Pcgf2, Pclo, Pcolce2, Pcp4l1, Pcsk1, Pcsk5, Pcsk9, Pcyox1l, Pde10a, Pde4a, Pde4dip, Pde8a, Pde8b, Pdgfa, Pdgfb, Pdia5, Pdk4, Pdlim4, Pdx1, Pfdn4,
Pgap4, Pgbd5, Pgcka1, Pgm5, Phlda2, Phldb2, Phox2a, Phox2b, Phyhipl, Pigz, Pitpnm3, Pitx1, Pitx2, Pitx3, Pkdrej, Pkp1, Pkp2, Pla2g4e, Plag1, Plaur, Plbd1, Plcd1, Plcd3, Pld5, Plekha8,
Plekhd1, Plekhd1os, Plekhg6, Plekhh1, Plekhh2, Plk2, Pls1, Pltp, Plut, Plvap, Plxna2, Plxna4, Plxnb2, Pm20d1, Pm20d2, Pnma2, Pnma8b, Podn, Podxl, Podxl2, Poglut3, Pom121l2, Popdc1, Popdc3, Pou3f1,
Pou3f3, Pou4f1, Pou4f2, Pou4f3, Ppara, Pparg, Ppfia3, Ppm1j, Ppp1r1b, Ppp1r36, Ppp1r9a, Ppp4r4, Prdm12, Prdm14, Prdm16, Prdm6, Prdm8, Prelid3a, Prex2, Prima1, Prkaa2, Prkar1b, Prkar2a, Prkce, Prkcg,
Pkd2, Prkg1, Prkg2, Rax, Prob1, Prok2, Prokr2, Proser2, Prox1, Prph, Prr15, Prr16, Prr18, Prrt4, Prrx2, Prss16, Prss23, Prss50, Psd2, Ptf1a, Ptger3, Ptgfrn, Ptgis, Ptgs1, Pth2,
Pthlh, Ptpn13, Ptpn14, Ptpn21, Ptpn5, Ptprb, Ptprk, Ptprm, Ptprn, Ptpro, Ptpru, Ptx3, Pvalb, Pwwp2b, Pxdc1, Pmp22, Tns1, Pygo1, Pyy, Qrfprl, Rab15, Rab20, Rab31, Rab34, Rab37,
Rab9b, Rac3, Radil, Raet1a, Rai14, Ramp2, Ranbp17, Rap1gap2, Rapgef4, Raph1, Rarg, Rasal2, Rasd1, Rasd2, Rasgef1c, Rasgrf1, Rasl10a, Rasl10b, Rasl11a, Rassf10, Rassf5, Rbfox2, Rbm20, Rbm24, Rbm47,
Rbpms, Rbpms2, Reln, Rere, Rflnb, Rftn2, Rfx4, Rfx6, Rgl3, Rgma, Rgs17, Rgs22, Rgs6, Rgs7bp, Rhbdf1, Rhbdl3, Rhbg, Rhcg, Rhobtb3, Rhoc, Rhod, Rhoj, Rhou, Rhpn1, Rhpn2,
Rimklb, Rims2, Rims4, Ripk4, Ripply2, Ripply3, Rln1, Rnf152, Rnf182, Rnf208, Rnf220, Rnf39, Robo3, Ror1, Rpp25, Rprml, Rspo1, Rspo3, Rtbdn, Rtkn, Rtn1, Rtn2, Rtn4r, Rtn4rl2, Runx1t1,
Runx2, Rxrg, Ryr2, S1pr1, S1pr3, S1pr5, Sall2, Sall3, Samd14, Samd4, Samd5, Sash1, Sbf2, Scamp1, Scarf2, Scin, Scn1b, Scn5a, Scn8a, Scnn1b, Scrn1, Scrt1, Scrt2, Sct, Scube2,
Scube3, Sdc3, Sdc4, Sdk2, Sec14l2, Sec31b, Sel1l3, Selenon, Sema4c, Sema5b, Sema6d, Septin3, Septin5, Serpinh1, Sertad4, Setbp1, Sez6, Sez6l, Sfmbt1, Sfrp1, Sp5, Sh3bgrl2, Sh3gl2, Shank1, Shc3,
Shd, Shisa3, Shisa4, Shisa6, Shisa7, Shisa9, Shox2, Shroom1, Shroom3, Shtn1, Siah3, Sim1, Sim2, Six1, Six3, Six3os1, Six4, Six6, Skida1, Skor1, Skor2, Slc10a4, Slc10a4-ps, Slc12a5, Slc16a11,
Slc16a12, Slc17a7, Slc18a3, Slc18b1, Slc1a2, Slc1a3, Slc1a6, Slc22a23, Slc22a4, Slc24a4, Slc25a48, Slc26a10, Slc26a4, Slc29a4, Slc2a10, Slc30a2, Slc30a3, Slc32a1, Slc35d3, Slc35f3, Slc35g2, Slc40a1, Slc41a2, Slc44a5, Slc45a1,
Slc47a1, Slc47a2, Slc49a3, Slc4a3, Slc4a4, Slc4a8, Slc5a8, Slc60a1, Slc60a2-ps1, Slc6a1, Slc6a11, Slc6a17, Slc6a20a, Slc6a3, Slc6a4, Slc6a5, Slc6a7, Slc7a2, Slc8a3, Slc9a2, Slc9a3, Slco4c1, Slco5a1, Slit1, Slit3,
Smagp, Smarca1, Smarcd3, Smim43, Smpdl3b, Sncaip, Sncb, Sned1, Snhg11, Snph, Snta1, Sntg1, Snx22, Snx9, Sobp, Socs2, Sorcs2, Sowahb, Sowahd, Sox1, Sox10, Sox13, Sox14, Sox18, Sox1ot,
Sox21, Sox30, Sox6, Sox7, Sox8, Sox9, Spata18, Spats2l, Spdya, Sphk1, Spint1, Spns2, Spock2, Spon1, Spry4, Spx, Src, Srcin1, Srd5a2, Srgap1, St6gal2, St6galnac2, St8sia2, St8sia6, Stac2,
Stard13, Steap1, Stk33, Stk39, Stmn3, Stum, Stx3, Stxbp5l, Sulf2, Susd5, Sv2b, Sv2c, Svep1, Syn1, Syn2, Sync, Syndig1l, Syne2, Syngr3, Synm, Synpo2, Sypl2, Syt12, Syt16, Syt2,
Syt6, Syt9, Tacstd2, Tafa2, Tafa3, Tagln3, Tal1, Tanc2, Tbc1d1, Tbc1d16, Tbc1d24, Tbc1d9, Tbr1, Tbx15, Tbx2, Tbx3, Tbx3os2, Tbx4, Tc2n, Tcea3, Me1, Tcf15, Tcf21, Tcf7l1, Tcfl5,
Tcp11l1, Tcte2, Tdrp, Tead2, Tead4, Tekt1, Tent5b, Tesc, Tescl, Tfap2a, Tfap2e, Tfcp2l1, Tgfa, Tgfb2, Tgfbi, Tgm2, Thbs4, Thpo, Thsd7a, Tiam2, Timp3, Tinagl1, Tjp1, Tjp2, Tlcd3a,
Tlcd4, Tlcd5, Tlx1, Tlx2, Tlx3, Tmeff2, Tmem108, Tmem117, Tmem121b, Tmem132c, Tmem145, Tmem150a, Tmem150c, Tmem151a, Tmem163, Tmem171, Tmem178, Tmem196, Tmem255b, Tmem37, Tmem45b, Tmem59l, Tmem63c, Tmem74b, Tmem9,
Tmod1, Tmod2, Tnfaip2, Tnfaip6, Tnfrsf10b, Tnrc18, Top6bl, Tpbg, Tpbgl, Tpm1, Tpm2, Trabd2b, Trank1, Trim15, Trim2, Trim3, Trim36, Trim47, Trim71, Trio, Triobp, Trnp1, Trp53cor1, Trp73, Trpc1,
Trpc3, Trpm6, Trpv4, Tsc22d3, Tshr, Tsku, Tspan15, Tspan17, Tspan18, Tspan33, Ttbk1, Ttc22, Ttc39a, Ttc39b, Ttc39c, Ttc9, Ttc9b, Ttll7, Ttll8, Ttyh1, Tub, Tubb3, Tubb6, Tulp1, Twist1,
Twist2, Tyro3, Ube2e2, Ube2ql1, Ucn, Ucp1, Uggt2, Unc13b, Unc5a, Unc5b, Unc79, Uncx, Ush1g, Usp35, Usp43, Utf1, Vash2, Vax1, Vax2, Vax2os, Vegfc, Vgf, Vgll3, Vldlr, Vsig10,
Vstm2a, Vstm5, Vsx1, Vsx2, Vwa2, Vwa5b2, Wdfy3, Wdr86, Wfdc1, Wipf1, Wnk4, Wnt1, Wnt10b, Wnt11, Wnt2b, Wnt3, Wnt3a, Wnt6, Wnt7a, Wnt7b, Wnt9a, Wnt9b, Wt1, Wwc1, Wwtr1,
Xkr4, Xkr6, Yap1, Yes1, Ypel4, Zar1, Zbtb16, Zbtb46, Zbtb47, Zbtb7b, Zbtb7c, Zbtb8b, Zc2hc1c, Zcchc14, Zcchc3, Zdbf2, Zdhhc2, Zeb2, Zfhx3, Zfhx4, Zfp105, Zfp296, Zfp334, Zfp423, Zfp503,
Zfp516, Zfp521, Zfp532, Zfp580, Zfp608, Zfp612, Zfp618, Zfp641, Zfp697, Zfp804a, Zfp811, Zfp872, Zfp964, Zfyve28, Zic1, Zic2, Zic4, Zic5, Zkscan4, Zmynd15, Znrf4, Zswim5, Zyg11a
